Disease: immunodeficiency disease
Species: Homo sapiens
Database: GenCC gene-disease validity submissions
Identifier: MONDO:0021094

Genes (14):
- ATG9A (autophagy related 9A): limited (autosomal recessive, PanelApp Australia) PMID:35838483
- IKZF2 (IKAROS family zinc finger 2): limited (autosomal dominant, Ambry Genetics)
- IL12RB2 (interleukin 12 receptor subunit beta 2): limited (autosomal recessive, PanelApp Australia) PMID:30578351
- IL21R (interleukin 21 receptor): definitive (autosomal recessive, ClinGen) PMID:23440042 PMID:24446516
- IL23R (interleukin 23 receptor): strong (autosomal recessive, PanelApp Australia) PMID:30578351 PMID:35829840
- IRAK1 (interleukin 1 receptor associated kinase 1): limited (x-linked, PanelApp Australia) PMID:28069966
- NCKAP1L (NCK associated protein 1 like): strong (autosomal recessive, PanelApp Australia) PMID:32647003
- NFAT5 (nuclear factor of activated T cells 5): limited (autosomal dominant, ClinGen) PMID:10051678 PMID:12421923
- NUP98 (nucleoporin 98 and 96 precursor): limited (autosomal recessive, LiferaOmics) PMID:23523133 PMID:31130284
- RAG1 (recombination activating 1): definitive (autosomal recessive, Ambry Genetics)
- RGS10 (regulator of G protein signaling 10): limited (autosomal recessive, PanelApp Australia) PMID:34315806 PMID:34339853
- RHBDF2 (rhomboid 5 homolog 2): strong (autosomal recessive, PanelApp Australia) PMID:22265016 PMID:22638770
- SH3GL1 (SH3 domain containing GRB2 like 1, endophilin A2): limited (autosomal recessive, Ambry Genetics)
- TAOK2 (TAO kinase 2): limited (autosomal recessive, Ambry Genetics)
